Kinase: PRKCG (protein kinase C gamma)
Species: Homo sapiens
Database: KEA3, PhosphoSitePlus 2021 library
Content: substrates from PhosphoSitePlus

Substrates (18):
- APTX (aprataxin)
- ARHGEF7 (Rho guanine nucleotide exchange factor 7)
- C5AR1 (complement C5a receptor 1)
- CD5 (CD5 molecule)
- CHAT (choline O-acetyltransferase)
- DAB2 (DAB adaptor protein 2)
- DNAJC5 (DnaJ heat shock protein family (Hsp40) member C5)
- GRK2 (G protein-coupled receptor kinase 2)
- GSK3A (glycogen synthase kinase 3 alpha)
- GSK3B (glycogen synthase kinase 3 beta)
- HSP90AA1 (heat shock protein 90 alpha family class A member 1)
- KCNC4 (potassium voltage-gated channel subfamily C member 4)
- KIR3DL1 (killer cell immunoglobulin like receptor, three Ig domains and long cytoplasmic tail 1)
- MAPT (microtubule associated protein tau)
- MMP14 (matrix metallopeptidase 14)
- NGFR (nerve growth factor receptor)
- RPS6KB2 (ribosomal protein S6 kinase B2)
- TRPC3 (transient receptor potential cation channel subfamily C member 3)
